# adenine catabolic process

Organism: Schizosaccharomyces pombe
Source: Gene Ontology annotations
Aspect: biological process
Evidence codes: IBA biological aspect of ancestor; IDA direct assay; IEA electronic annotation

The chemical reactions and pathways resulting in the breakdown of adenine, 6-aminopurine, one of the 5 main bases found in nucleic acids and a component of numerous important derivatives of its corresponding ribonucleoside, adenosine.

Genes annotated directly (2):
- SPOM_SPBC1683.02 (adenine/adenosine deaminase family protein): involved in, IEA; IBA
- dea2 (adenine deaminase Dea2): involved in, IDA PMID:14643670; IEA; IBA

Identifier: GO:0006146
Synonyms: adenine breakdown; adenine catabolism; adenine degradation
Parent terms: is a purine nucleobase catabolic process; is a adenine metabolic process
